Organism: Mus musculus
Source: Gene Ontology annotations
Aspect: biological process
Evidence codes: IBA biological aspect of ancestor; IEA electronic annotation; ISO sequence orthology

Genes annotated directly (2):
- Anxa2 (annexin A2): involved in, IEA
- Elapor1 (endosome-lysosome associated apoptosis and autophagy regulator 1): involved in, IBA; ISO

Further genes annotated to more specific terms (31):
- Trim32 (tripartite motif-containing 32)
- Pip4k2a (phosphatidylinositol-5-phosphate 4-kinase, type II, alpha)
- Chek2 (checkpoint kinase 2)
- Sh3glb1 (SH3-domain GRB2-like B1 (endophilin))
- Snx30 (sorting nexin family member 30)
- Pip4k2c (phosphatidylinositol-5-phosphate 4-kinase, type II, gamma)
- Snx18 (sorting nexin 18)
- Pip4k2b (phosphatidylinositol-5-phosphate 4-kinase, type II, beta)
- Ulk1 (unc-51 like kinase 1)
- Sting1 (stimulator of interferon response cGAMP interactor 1)
- Lrsam1 (leucine rich repeat and sterile alpha motif containing 1)
- Gabarap (gamma-aminobutyric acid receptor associated protein)
- Wipi1 (WD repeat domain, phosphoinositide interacting 1)
- Irgm1 (immunity-related GTPase family M member 1)
- Ppp3cb (protein phosphatase 3, catalytic subunit, beta isoform)
- Rab3gap1 (RAB3 GTPase activating protein subunit 1)
- Ralb (Ras like proto-oncogene B)
- Moap1 (modulator of apoptosis 1)
- Grn (granulin)
- Wdr45 (WD repeat domain 45)
- Rab3gap2 (RAB3 GTPase activating protein subunit 2)
- Mcoln1 (mucolipin 1)
- Becn1 (beclin 1, autophagy related)
- Igtp (interferon gamma induced GTPase)
- Usp33 (ubiquitin specific peptidase 33)
- Atm (ataxia telangiectasia mutated)
- Snx7 (sorting nexin 7)
- Snx4 (sorting nexin 4)
- Atg2a (autophagy related 2A)
- Atg7 (autophagy related 7)
- Irgm2 (immunity-related GTPase family M member 2)

GO term: positive regulation of vacuole organization
Any process that activates or increases the frequency, rate or extent of a process involved in the formation, arrangement of constituent parts, or disassembly of a vacuole.
Identifier: GO:0044090
Synonyms: positive regulation of vacuole organisation
Parent terms: is a positive regulation of organelle organization; is a regulation of vacuole organization
Regulates: positively regulates vacuole organization
Child terms with annotated genes: positive regulation of lysosome organization (8); positive regulation of autophagosome assembly (24)
